Disease: male breast cancer
Species: Caenorhabditis elegans
Database: Alliance of Genome Resources disease annotations
Description: A breast cancer that occurs in males.
Identifier: DOID:1614
Synonyms: malignant neoplasm of male breast
Parent terms: is a breast cancer; is a Male Breast Neoplasms
Evidence codes: IEA electronic annotation

Associated genes (4):
- chkr-2 (non-specific serine/threonine protein kinase): implicated via orthology, IEA based on CHEK2 (Hsa)
- nhr-48 (Nuclear hormone receptor family member nhr-48;Nuclear receptor domain-containing protein): implicated via orthology, IEA based on VDR (Hsa)
- daf-12 (Nuclear hormone receptor HR3;Nuclear hormone receptor family member daf-12): implicated via orthology, IEA based on VDR (Hsa)
- chk-2 (Serine/threonine-protein kinase chk-2): implicated via orthology, IEA based on CHEK2 (Hsa)
